# presumptive floor plate

Organism: Danio rerio
Source: Alliance of Genome Resources curated wild-type expression
Aspect: zebrafish anatomy

Embryonic structure, the part of the neural plate fated to become floor plate.

Genes expressed here (15):
- sspo (SCO-spondin): (Gastrula:Bud, RNA in situ) PMID:18046595
- foxj1b (forkhead box J1b): (Gastrula:Bud, RNA in situ) PMID:19284996; (Gastrula:Bud, RNA in situ) PMID:18956329; 3 more
- hs6st1a (heparan sulfate 6-O-sulfotransferase 1a): (Segmentation:1-4 somites, RNA in situ) PMID:17075883
- foxj1a (forkhead box J1a): (Segmentation:1-4 somites, RNA in situ) PMID:18956329; (Segmentation:1-4 somites, RNA in situ) PMID:19011630; 2 more
- rbp7b (retinol binding protein 7b, cellular): (Gastrula:Bud, RNA in situ) PMID:20398800
- foxa2 (forkhead box A2): (Segmentation:1-4 somites, RNA in situ) PMID:15581883; (Gastrula:Bud, RNA in situ) PMID:10903181
- lft2 (lefty2): (Gastrula:90%-epiboly, RNA in situ) PMID:10375514; (Gastrula:75%-epiboly, RNA in situ) PMID:10375514; 1 more
- hs6st1b (heparan sulfate 6-O-sulfotransferase 1b): (Segmentation:1-4 somites, RNA in situ) PMID:17075883
- foxd3 (forkhead box D3): (Gastrula:90%-epiboly, RNA in situ) PMID:9683740; (Segmentation:1-4 somites, RNA in situ) PMID:18417109; 1 more
- osr2 (odd-skipped related transciption factor 2): (Segmentation:1-4 somites, RNA in situ) PMID:23913342
- hes4 (hes family bHLH transcription factor 4): (Gastrula:75%-epiboly, RNA in situ) PMID:15739223; (Segmentation:1-4 somites, RNA in situ) PMID:15739223
- rfx2 (regulatory factor X, 2 (influences HLA class II expression)): (Gastrula:90%-epiboly, RNA in situ) PMID:22233545
- hes1 (hes family bHLH transcription factor 1): (Gastrula:Bud, RNA in situ) PMID:40452564; (Gastrula:Bud, RNA in situ) PMID:40228713
- shhb (sonic hedgehog signaling molecule b): (Segmentation:1-4 somites, RNA in situ) PMID:10529416; (Segmentation:1-4 somites, RNA in situ) PMID:7583153; 1 more
- shha (sonic hedgehog signaling molecule a): (Segmentation:1-4 somites, RNA in situ) PMID:10529416; (Segmentation:1-4 somites, RNA in situ) PMID:22466506; 5 more

Identifier: ZFA:0001218
Parent terms: is a anatomical entity; is a embryonic structure; part of neural plate
